Disease: autosomal recessive chronic granulomatous disease 1
Species: Xenopus laevis
Database: Alliance of Genome Resources disease annotations
Description: A chronic granulomatous disease characterized by autosomal recessive inheritance that has material basis in mutation in the NCF1 gene on chromosome 7q11.23.
Identifier: DOID:0070192
Synonyms: autosomal recessive chronic granulomatous disease cytochrome b-positive type I; CDG1; CGD1; CGD, autosomal recessive cytochrome B-positive, type I; chronic granulomatous disease due to deficiency of NCF-1; chronic granulomatous disease due to NCF1 deficiency
Parent terms: is a autosomal recessive disease; is a chronic granulomatous disease
Evidence codes: IEA electronic annotation

Associated genes (2):
- ncf1.L (neutrophil cytosolic factor 1 L homeolog): implicated via orthology, IEA based on NCF1 (Hsa)
- ncf1.S (neutrophil cytosolic factor 1 S homeolog): implicated via orthology, IEA based on NCF1 (Hsa)
